Organism: Mus musculus
Source: Alliance of Genome Resources curated wild-type expression
Aspect: anatomical structure

Genes expressed here (51):
- A2m (alpha-2-macroglobulin): (TS20, RT-PCR) PMID:31351040
- Adra2a (adrenergic receptor, alpha 2a): (TS20, RT-PCR) PMID:31351040; (TS20, RNA in situ) PMID:31351040
- Akap12 (A kinase anchor protein 12): (TS20, RT-PCR) PMID:31351040; (TS20, RNA in situ) PMID:31351040
- Aqp1 (aquaporin 1): (TS20, RT-PCR) PMID:31351040
- Axin2 (axin 2): (TS20, RT-PCR) PMID:31351040; (TS20, RNA in situ) PMID:31351040
- Calb2 (calbindin 2): (TS20, RT-PCR) PMID:31351040
- Calca (calcitonin/calcitonin-related polypeptide, alpha): (TS20, RT-PCR) PMID:31351040; (TS20, RNA in situ) PMID:31351040
- Camk4 (calcium/calmodulin-dependent protein kinase IV): (TS20, RT-PCR) PMID:31351040
- Ccn4 (cellular communication network factor 4): (TS20, RT-PCR) PMID:31351040; (TS20, RNA in situ) PMID:31351040
- Colec12 (collectin sub-family member 12): (TS20, RT-PCR) PMID:31351040; (TS20, RNA in situ) PMID:31351040
- Cp (ceruloplasmin): (TS20, RT-PCR) PMID:31351040
- Dcc (DCC netrin 1 receptor): (TS20, RT-PCR) PMID:31351040
- Epha3 (Eph receptor A3): (TS20, RT-PCR) PMID:31351040
- Epha5 (Eph receptor A5): (TS20, RT-PCR) PMID:31351040
- Epha7 (Eph receptor A7): (TS20, RNA in situ) PMID:31351040; (TS20, RT-PCR) PMID:31351040
- Ephb3 (Eph receptor B3): (TS20, RT-PCR) PMID:31351040
- Erbb2 (erb-b2 receptor tyrosine kinase 2): (TS23, immunohistochemistry) PMID:42060361
- Eya1 (EYA transcriptional coactivator and phosphatase 1): (TS20, RT-PCR) PMID:31351040
- Frzb (frizzled-related protein): (TS20, RT-PCR) PMID:31351040; (TS20, RNA in situ) PMID:31351040
- Fzd9 (frizzled class receptor 9): (TS20, RT-PCR) PMID:31351040
- Gng4 (guanine nucleotide binding protein (G protein), gamma 4): (TS20, RT-PCR) PMID:31351040
- Gpr17 (G protein-coupled receptor 17): (TS20, RT-PCR) PMID:31351040
- Lama1 (laminin, alpha 1): (TS20, RT-PCR) PMID:31351040; (TS20, RNA in situ) PMID:31351040
- Lamc3 (laminin gamma 3): (TS20, RT-PCR) PMID:31351040; (TS20, RNA in situ) PMID:31351040
- Lef1 (lymphoid enhancer binding factor 1): (TS20, RT-PCR) PMID:31351040
- Lmx1b (LIM homeobox transcription factor 1 beta): (TS20, RNA in situ) PMID:31351040
- Masp1 (MBL associated serine protease 1): (TS20, RNA in situ) PMID:31351040; (TS20, RT-PCR) PMID:31351040
- Msx1 (msh homeobox 1): (TS20, RNA in situ) PMID:31351040
- Msx2 (msh homeobox 2): (TS20, RNA in situ) PMID:31351040
- Myc (Myc proto-oncogene, bHLH transcription factor): (TS20, RT-PCR) PMID:31351040
- Nell1 (NEL-like 1): (TS20, RT-PCR) PMID:31351040
- Npr3 (natriuretic peptide receptor 3): (TS20, RNA in situ) PMID:31351040; (TS20, RT-PCR) PMID:31351040
- Npy1r (neuropeptide Y receptor Y1): (TS20, RT-PCR) PMID:31351040
- Ntrk2 (neurotrophic tyrosine kinase, receptor, type 2): (TS20, RNA in situ) PMID:31351040; (TS20, RT-PCR) PMID:31351040
- Pcdh7 (protocadherin 7): (TS20, RNA in situ) PMID:31351040; (TS20, RT-PCR) PMID:31351040
- Pde3a (phosphodiesterase 3A, cGMP inhibited): (TS20, RT-PCR) PMID:31351040
- Rspo3 (R-spondin 3): (TS20, RT-PCR) PMID:31351040
- Sema3c (sema domain, immunoglobulin domain (Ig), short basic domain, secreted, (semaphorin) 3C): (TS20, RNA in situ) PMID:31351040; (TS20, RT-PCR) PMID:31351040
- Sema3d (sema domain, immunoglobulin domain (Ig), short basic domain, secreted, (semaphorin) 3D): (TS20, RT-PCR) PMID:31351040
- Sned1 (sushi, nidogen and EGF-like domains 1): (TS20, RT-PCR) PMID:31351040; (TS20, RNA in situ) PMID:31351040
- Sorbs1 (sorbin and SH3 domain containing 1): (TS20, RT-PCR) PMID:31351040; (TS20, RNA in situ) PMID:31351040
- Sox11 (SRY (sex determining region Y)-box 11): (TS20, RT-PCR) PMID:31351040
- Sox6 (SRY (sex determining region Y)-box 6): (TS20, RT-PCR) PMID:31351040
- Twist1 (twist basic helix-loop-helix transcription factor 1): (TS20, RNA in situ) PMID:31351040
- Unc5b (unc-5 netrin receptor B): (TS20, RT-PCR) PMID:31351040
- Unc5c (unc-5 netrin receptor C): (TS20, RNA in situ) PMID:31351040; (TS20, RT-PCR) PMID:31351040
- Veph1 (ventricular zone expressed PH domain-containing 1): (TS20, RT-PCR) PMID:31351040
- Wnt6 (WNT family member 6): (TS20, RT-PCR) PMID:31351040
- Zic1 (zinc finger protein of the cerebellum 1): (TS20, RNA in situ) PMID:31351040; (TS20, RT-PCR) PMID:31351040
- Zic3 (zinc finger protein of the cerebellum 3): (TS20, RNA in situ) PMID:31351040; (TS20, RT-PCR) PMID:31351040
- Zic4 (zinc finger protein of the cerebellum 4): (TS20, RNA in situ) PMID:31351040; (TS20, RT-PCR) PMID:31351040

Structure: early migrating mesenchyme
Identifier: EMAPA:38290
Parent terms: part of cranial mesenchyme
